positive regulation of leukocyte cell-cell adhesion
Sus scrofa, Gene Ontology annotations

Any process that activates or increases the frequency, rate or extent of leukocyte cell-cell adhesion.

Identifier: GO:1903039
Synonyms: positive regulation of leukocyte adhesion; positive regulation of leukocyte cell adhesion; up regulation of leukocyte adhesion; up regulation of leukocyte cell adhesion; up regulation of leukocyte cell-cell adhesion; up-regulation of leukocyte adhesion
Parent terms: is a positive regulation of cell-cell adhesion; is a regulation of leukocyte cell-cell adhesion
Regulates: positively regulates leukocyte cell-cell adhesion
Child terms with annotated genes: positive regulation of T cell activation (122); positive regulation of monocyte aggregation (2); positive regulation of leukocyte adhesion to vascular endothelial cell (18)
Aspect: biological process
Evidence codes: IBA biological aspect of ancestor; IEA electronic annotation

Genes annotated directly (3):
- LCK (LCK proto-oncogene, Src family tyrosine kinase): involved in, IEA
- MDK (midkine): involved in, IEA
- SKAP1 (src kinase associated phosphoprotein 1): involved in, IBA; IEA

Further genes annotated to more specific terms (137):
- TNFRSF13C (TNF receptor superfamily member 13C)
- SOX12 (SRY-box transcription factor 12)
- CD81 (CD81 molecule)
- HAS2 (hyaluronan synthase 2)
- IL12B (interleukin 12B)
- IL18 (interleukin 18)
- RASGRP1 (RAS guanyl releasing protein 1)
- FOXP3 (forkhead box P3)
- IGFBP2 (insulin like growth factor binding protein 2)
- P15981
- P15983
- ZBTB1 (zinc finger and BTB domain containing 1)
- TYK2 (tyrosine kinase 2)
- CD1D (CD1d molecule)
- RHOA (ras homolog family member A)
- IL6 (interleukin 6)
- STAT5A (signal transducer and activator of transcription 5A)
- RAG1 (recombination activating 1)
- SELE (selectin E)
- EFNB2 (ephrin B2)
- CD44 (CD44 molecule)
- LEP (leptin)
- ETS1 (ETS proto-oncogene 1, transcription factor)
- HHLA2 (HHLA2 member of B7 family)
- FCHO1 (FCH and mu domain containing endocytic adaptor 1)
- FLOT2 (flotillin 2)
- SELP (selectin P)
- SLA-DQB1 (swine leukocyte antigen complex, class II, DQ beta 1)
- BRD2 (bromodomain containing 2)
- CD47 (CD47 molecule)
- RARA (retinoic acid receptor alpha)
- GCNT1 (glucosaminyl (N-acetyl) transferase 1)
- NFAT5 (nuclear factor of activated T cells 5)
- ABL1 (ABL proto-oncogene 1, non-receptor tyrosine kinase)
- TRAF6 (TNF receptor associated factor 6)
- IL4 (interleukin 4)
- CHST2 (carbohydrate sulfotransferase 2)
- SLA-DMB (swine leukocyte antigen complex, class II, DM beta)
- AIF1 (allograft inflammatory factor 1)
- CYRIB (CYFIP related Rac1 interactor B)
- LOC102161654 (tyrosine-protein phosphatase non-receptor type substrate 1)
- ANXA1 (annexin A1)
- XBP1 (X-box binding protein 1)
- IL12A (interleukin 12A)
- IL15 (interleukin 15)
- MALT1 (MALT1 paracaspase)
- EPHA4 (EPH receptor A4)
- TNFSF11 (TNF superfamily member 11)
- NFKBIZ (NFKB inhibitor zeta)
- DOCK8 (dedicator of cytokinesis 8)
- FUT7 (fucosyltransferase 7)
- RUNX3 (RUNX family transcription factor 3)
- IL6ST (interleukin 6 cytokine family signal transducer)
- PTPRC (protein tyrosine phosphatase receptor type C)
- CD274 (CD274 molecule)
- PTPN22 (protein tyrosine phosphatase non-receptor type 22)
- FOXO3 (forkhead box O3)
- IL1B (interleukin 1 beta)
- FUT4 (fucosyltransferase 4)
- IHH (Indian hedgehog signaling molecule)
- TGFB1 (transforming growth factor beta 1)
- STAT5B (signal transducer and activator of transcription 5B)
- CD40LG (CD40 ligand)
- RASAL3 (RAS protein activator like 3)
- PCK1 (phosphoenolpyruvate carboxykinase 1)
- RELA (RELA proto-oncogene, NF-kB subunit)
- HAVCR2 (hepatitis A virus cellular receptor 2)
- CCDC88B (coiled-coil and HOOK domain protein 88B)
- CD24
- SART1 (spliceosome associated factor 1, recruiter of U4/U6.U5 tri-snRNP)
- VCAM1 (vascular cell adhesion molecule 1)
- CD6 (CD6 molecule)
- ZBTB16 (zinc finger and BTB domain containing 16)
- VNN1 (vanin 1)
- FBXO38 (F-box protein 38)
- ZP4 (zona pellucida glycoprotein 4)
- CBFB (core-binding factor subunit beta)
- KLHL25 (kelch like family member 25)
- AMBRA1 (autophagy and beclin 1 regulator 1)
- IRAK1 (interleukin 1 receptor associated kinase 1)
- CD28 (CD28 molecule)
- IL1A (interleukin 1 alpha)
- ICOS (inducible T cell costimulator)
- NCK1 (NCK adaptor protein 1)
- IL4I1 (interleukin 4 induced 1)
- CD27 (CD27 molecule)
- KLHL22 (kelch like family member 22)
- CCR2 (C-C motif chemokine receptor 2)
- TMIGD2 (transmembrane and immunoglobulin domain containing 2)
- LOC110255300
- AP3B1 (adaptor related protein complex 3 subunit beta 1)
- GLI3 (GLI family zinc finger 3)
- A0A8W4FCP5
- SLAMF1 (signaling lymphocytic activation molecule family member 1)
- NKAP (NFKB activating protein)
- ZP3 (zona pellucida glycoprotein 3)
- B2M (beta-2-microglobulin)
- ZMIZ1 (zinc finger MIZ-type containing 1)
- TFRC (transferrin receptor)
- ALOX5 (arachidonate 5-lipoxygenase)
- TNF (tumor necrosis factor)
- PRKAA1 (protein kinase AMP-activated catalytic subunit alpha 1)
- HSPD1 (heat shock protein family D (Hsp60) member 1)
- SHH (sonic hedgehog signaling molecule)
- IGF2 (insulin like growth factor 2)
- HLA-DOB
- AGER (advanced glycosylation end-product specific receptor)
- IL2RA (interleukin 2 receptor subunit alpha)
- DUSP10 (dual specificity phosphatase 10)
- PRKCQ (protein kinase C theta)
- ZBTB7B (zinc finger and BTB domain containing 7B)
- P15980
- CARD11 (caspase recruitment domain family member 11)
- PYCARD (PYD and CARD domain containing)
- CD3E (CD3 epsilon subunit of T-cell receptor complex)
- IL23A (interleukin 23 subunit alpha)
- CAV1 (caveolin 1)
- CD5 (CD5 molecule)
- RHOH (ras homolog family member H)
- HSPH1 (heat shock protein family H (Hsp110) member 1)
- SOX4 (SRY-box transcription factor 4)
- JAK2 (Janus kinase 2)
- XCL1 (chemokine (C motif) ligand 1)
- DPP4 (dipeptidyl peptidase 4)
- GATA3 (GATA binding protein 3)
- IL21 (interleukin 21)
- EP300 (E1A binding protein p300)
- LOC100736623 (signal-regulatory protein beta-1)
- ITGB2 (integrin subunit beta 2)
- LOC110258578
- VAV1 (vav guanine nucleotide exchange factor 1)
- ICOSLG (inducible T cell costimulator ligand)
- CD276 (CD276 molecule)
- TNFSF9 (TNF superfamily member 9)
- CD80 (CD80 molecule)
- KAT5 (lysine acetyltransferase 5)
- LOC100739707 (signal-regulatory protein beta-1)
